Organism: Homo sapiens
Source: Harmonizome dataset HMDB Metabolites of Enzymes
Set type: metabolite
Association: protein-metabolite associations by manual literature curation
Measurement: association by literature curation

Genes (80):
ATP8A1 PIP4P1 ACAP1 PLCXD1 PLSCR1 PIGW PIGY PIGL PIK3CD PITPNM1 CAVIN2 PLSCR2 PLA1A PLCD4 ATP10A ATP9A PIP4P2 PLEKHA8 PLCD1 PITPNC1 TPTE2 PLSCR4 PITPNM2 PIGX PLCB4
PIGN PLCB2 PIGH ATP8B3 PLCD3 PIGO PIGZ PIGA PTDSS2 INPPL1 ATP10D PIGF ATP8B1 ASAP1 PTDSS1 ATP11A PITPNB PIGB PIGU ATP8A2 INPP5D PIGM PLCG1 PLCZ1 PISD
ATP11B PIK3C3 PIGG PIGC PIGV PITPNM3 ATP10B PLCB3 PITPNA PIK3CA PLCH1 ATP8B2 PLCB1 PREX1 PLCXD2 PLCXD3 PLCH2 PIGS PIGT PLCG2 PIGQ PLCE1 PLSCR5 PLSCR3 ATP11C
PIK3CB PIK3CG PLTP PTEN ATP8B4

Gene list: PIP2(18:0/20:3(8Z,11Z,14Z))
Link: http://www.hmdb.ca/metabolites/HMDB10069
